Organism: Homo sapiens
Source: miEAA, GO Annotations indirect mature

microRNAs (328):
hsa-miR-4423-5p, hsa-miR-181a-3p, hsa-miR-150-5p, hsa-miR-522-5p, hsa-miR-2116-3p, hsa-miR-493-3p, hsa-miR-4649-3p, hsa-miR-6841-3p, hsa-miR-5582-3p, hsa-miR-3192-5p, hsa-miR-1283, hsa-miR-490-3p, hsa-miR-4272, hsa-miR-557, hsa-miR-6882-5p, hsa-miR-151a-5p, hsa-miR-539-5p, hsa-miR-6840-3p, hsa-miR-548ai, hsa-let-7i-5p, hsa-miR-3183, hsa-miR-5680, hsa-miR-6746-5p, hsa-miR-6764-5p, hsa-miR-210-3p,
hsa-miR-149-3p, hsa-miR-8485, hsa-miR-6516-5p, hsa-miR-548ah-3p, hsa-miR-586, hsa-miR-664a-3p, hsa-miR-3689b-3p, hsa-miR-4776-5p, hsa-miR-4659b-3p, hsa-miR-518d-5p, hsa-miR-622, hsa-miR-513b-3p, hsa-miR-4662a-3p, hsa-miR-3161, hsa-miR-4281, hsa-miR-202-3p, hsa-miR-502-5p, hsa-miR-651-3p, hsa-miR-4797-5p, hsa-miR-221-3p, hsa-miR-6845-3p, hsa-miR-3123, hsa-miR-4495, hsa-miR-130b-3p, hsa-miR-4506,
hsa-miR-4500, hsa-miR-7851-3p, hsa-miR-196a-5p, hsa-miR-6795-5p, hsa-miR-138-2-3p, hsa-miR-6873-5p, hsa-miR-6771-5p, hsa-miR-523-5p, hsa-miR-21-3p, hsa-miR-4535, hsa-miR-548aj-3p, hsa-miR-548aq-3p, hsa-miR-4453, hsa-miR-6808-5p, hsa-miR-362-3p, hsa-miR-186-5p, hsa-miR-5590-3p, hsa-miR-4478, hsa-miR-601, hsa-miR-4761-5p, hsa-miR-107, hsa-miR-5696, hsa-miR-664a-5p, hsa-let-7a-5p, hsa-miR-4728-5p,
hsa-miR-16-5p, hsa-miR-98-5p, hsa-miR-129-5p, hsa-miR-3171, hsa-miR-548c-3p, hsa-miR-4760-3p, hsa-miR-1250-3p, hsa-miR-3148, hsa-miR-4659b-5p, hsa-miR-30e-5p, hsa-miR-2114-5p, hsa-miR-659-5p, hsa-miR-6891-5p, hsa-miR-548am-3p, hsa-miR-329-3p, hsa-miR-526b-5p, hsa-miR-5590-5p, hsa-miR-7977, hsa-miR-24-3p, hsa-miR-450b-5p, hsa-miR-744-3p, hsa-miR-4696, hsa-miR-4537, hsa-miR-6884-3p, hsa-miR-4325,
hsa-miR-6074, hsa-miR-3689a-3p, hsa-miR-1237-3p, hsa-miR-579-3p, hsa-miR-4690-3p, hsa-miR-6886-3p, hsa-let-7c-5p, hsa-miR-938, hsa-miR-6779-5p, hsa-miR-218-5p, hsa-miR-5186, hsa-miR-133a-3p, hsa-miR-4310, hsa-miR-4307, hsa-miR-100-5p, hsa-miR-3941, hsa-miR-664b-3p, hsa-miR-4776-3p, hsa-miR-19b-3p, hsa-miR-3160-5p, hsa-miR-3908, hsa-miR-1468-3p, hsa-miR-26b-5p, hsa-miR-6809-3p, hsa-miR-548ae-3p,
hsa-miR-374c-5p, hsa-miR-4520-2-3p, hsa-miR-1827, hsa-miR-595, hsa-miR-122b-3p, hsa-miR-4684-5p, hsa-miR-1915-3p, hsa-miR-216b-3p, hsa-miR-6755-3p, hsa-miR-6815-3p, hsa-miR-92a-3p, hsa-miR-507, hsa-miR-146a-5p, hsa-miR-323a-3p, hsa-miR-4424, hsa-miR-4703-5p, hsa-miR-4529-3p, hsa-miR-4668-5p, hsa-miR-519c-5p, hsa-miR-3689c, hsa-miR-874-3p, hsa-miR-132-3p, hsa-miR-495-5p, hsa-miR-7111-3p, hsa-miR-568,
hsa-miR-212-3p, hsa-miR-4659a-3p, hsa-miR-4766-3p, hsa-miR-1229-3p, hsa-miR-1276, hsa-miR-484, hsa-miR-648, hsa-miR-149-5p, hsa-miR-4538, hsa-miR-6862-5p, hsa-miR-7159-3p, hsa-miR-3942-5p, hsa-miR-548x-3p, hsa-miR-139-5p, hsa-miR-6817-3p, hsa-miR-6887-5p, hsa-miR-222-3p, hsa-miR-3680-3p, hsa-miR-3945, hsa-miR-4292, hsa-miR-6780a-5p, hsa-miR-1-3p, hsa-miR-7153-5p, hsa-let-7c-3p, hsa-miR-671-5p,
hsa-miR-548ag, hsa-miR-4482-3p, hsa-miR-3157-3p, hsa-miR-1305, hsa-let-7d-5p, hsa-miR-548az-3p, hsa-miR-7703, hsa-miR-30a-5p, hsa-miR-631, hsa-miR-4713-5p, hsa-miR-455-3p, hsa-miR-4789-3p, hsa-miR-548x-5p, hsa-miR-6867-5p, hsa-miR-142-3p, hsa-miR-103a-3p, hsa-miR-425-5p, hsa-miR-30d-5p, hsa-miR-223-5p, hsa-miR-548g-5p, hsa-miR-940, hsa-miR-520c-5p, hsa-miR-548aw, hsa-miR-548f-5p, hsa-miR-30b-3p,
hsa-miR-4490, hsa-miR-3064-5p, hsa-miR-6785-5p, hsa-miR-4722-5p, hsa-miR-555, hsa-miR-30b-5p, hsa-miR-4458, hsa-miR-7160-5p, hsa-miR-146b-5p, hsa-miR-6861-3p, hsa-miR-4694-5p, hsa-miR-548ba, hsa-miR-583, hsa-let-7g-5p, hsa-miR-4639-5p, hsa-miR-1915-5p, hsa-miR-3133, hsa-miR-4794, hsa-miR-575, hsa-miR-548j-3p, hsa-miR-519b-5p, hsa-miR-485-5p, hsa-miR-1324, hsa-miR-518f-5p, hsa-miR-505-3p,
hsa-miR-19a-3p, hsa-miR-766-3p, hsa-let-7f-5p, hsa-miR-32-5p, hsa-miR-4311, hsa-miR-4786-3p, hsa-miR-5003-3p, hsa-miR-655-3p, hsa-miR-7106-5p, hsa-miR-511-3p, hsa-miR-548aj-5p, hsa-miR-532-3p, hsa-miR-4697-3p, hsa-miR-6501-5p, hsa-let-7b-5p, hsa-miR-1226-3p, hsa-miR-197-3p, hsa-miR-1273h-5p, hsa-miR-526a-5p, hsa-miR-6873-3p, hsa-miR-548ar-3p, hsa-miR-3163, hsa-miR-6856-3p, hsa-miR-4659a-5p, hsa-miR-4726-3p,
hsa-miR-4284, hsa-miR-7159-5p, hsa-miR-1252-5p, hsa-miR-625-5p, hsa-miR-1248, hsa-miR-520g-5p, hsa-miR-4777-5p, hsa-miR-340-5p, hsa-miR-7978, hsa-miR-92b-3p, hsa-miR-5589-3p, hsa-miR-3929, hsa-miR-545-3p, hsa-miR-4768-3p, hsa-miR-3618, hsa-miR-6740-5p, hsa-miR-1289, hsa-miR-6504-5p, hsa-miR-4709-5p, hsa-miR-25-3p, hsa-let-7e-5p, hsa-miR-6868-3p, hsa-miR-4328, hsa-miR-624-3p, hsa-miR-382-5p,
hsa-miR-3173-3p, hsa-miR-4729, hsa-miR-6883-5p, hsa-miR-3185, hsa-miR-570-5p, hsa-miR-5694, hsa-miR-335-5p, hsa-miR-7110-3p, hsa-miR-4327, hsa-miR-6499-3p, hsa-miR-7157-5p, hsa-miR-375-3p, hsa-miR-3661, hsa-miR-4723-3p, hsa-miR-142-5p, hsa-miR-519a-5p, hsa-miR-4282, hsa-miR-25-5p, hsa-miR-4768-5p, hsa-miR-548f-3p, hsa-miR-382-3p, hsa-miR-518e-5p, hsa-miR-4676-5p, hsa-miR-30c-5p, hsa-miR-4781-5p,
hsa-miR-4733-3p, hsa-miR-548e-3p, hsa-miR-944, hsa-miR-6833-3p, hsa-miR-196b-5p, hsa-miR-296-3p, hsa-miR-4253, hsa-miR-223-3p, hsa-miR-150-3p, hsa-miR-125a-3p, hsa-miR-6884-5p, hsa-miR-6769b-3p, hsa-miR-492, hsa-miR-31-5p, hsa-miR-15b-5p, hsa-miR-6791-5p, hsa-miR-367-3p, hsa-miR-4698, hsa-miR-548a-3p, hsa-miR-5685, hsa-miR-7850-5p, hsa-miR-4308, hsa-miR-363-3p, hsa-miR-6799-5p, hsa-miR-421,
hsa-miR-665, hsa-miR-6893-5p, hsa-miR-3925-3p

microRNA set: mitochondrion-endoplasmic reticulum membrane tethering (GO:1990456)
